Gene set: Protein-DNA Complex Assembly (GO:0065004)
Species: Homo sapiens
Database: Enrichr library GO Biological Process 2026
Set type: genes annotated to a Gene Ontology biological process
Resource: http://www.geneontology.org/

Genes (57):
H2BC15, BAZ1A, MACROH2A1, DNAJC9, ATAD2, H2BC3, H2AX, NAP1L1, H4C7, SMARCA5, H4C1, CHAF1A, NAA60, NPM1, KAT6B, H3-4, HIRA, H2BC9, H2BC11, CHAF1B, ASF1A, H2BC13, H3-3A, SOX9, SUPT16H,
SART3, GTF2H5, NAP1L4, CHRAC1, HMGB2, DMC1, GRWD1, BRCA2, NASP, H2BC14, NAP1L3, TCF4, H2AB1, RAD51, UBN1, DAXX, UBN2, H2BC1, CABIN1, ATAD2B, SPTY2D1, H2BC21, PADI4, RSF1, NAP1L2,
HMBOX1, H2AB2, SSRP1, POLE3, H3C1, H2BC10, H3C13
